Organism: Mus musculus
Source: MouseCyc, ConsensusPathDB

Genes (8):
- Cyp11a1 (cytochrome P450, family 11, subfamily a, polypeptide 1)
- Cyp11b1 (cytochrome P450, family 11, subfamily b, polypeptide 1)
- Cyp11b2 (cytochrome P450, family 11, subfamily b, polypeptide 2)
- Cyp21a1 (cytochrome P450, family 21, subfamily a, polypeptide 1)
- Fdx1 (ferredoxin 1)
- H6pd (hexose-6-phosphate dehydrogenase (glucose 1-dehydrogenase))
- Hsd3b1 (hydroxy-delta-5-steroid dehydrogenase, 3 beta- and steroid delta-isomerase 1)
- Hsd3b3 (hydroxy-delta-5-steroid dehydrogenase, 3 beta- and steroid delta-isomerase 3)

Pathway: biosynthesis of corticosteroids
